microRNA set: GO2000737 negative regulation of stem cell differentiation
Species: Mus musculus
Database: miEAA, miRWalk GO mature

microRNAs (10):
- mmu-miR-124-3p
- mmu-miR-9-5p
- mmu-miR-34b-5p
- mmu-miR-7b-5p
- mmu-miR-16-5p
- mmu-miR-146a-5p
- mmu-miR-219a-5p
- mmu-miR-23b-3p
- mmu-miR-34a-5p
- mmu-miR-181a-5p
